Gene list: positive regulation of antigen processing and presentation
Species: Homo sapiens
Database: Harmonizome dataset GO Biological Process Annotations
Description: Any process that activates or increases the frequency, rate, or extent of antigen processing and presentation. (Gene Ontology, GO_0002579)
Link: http://amigo.geneontology.org/amigo/term/GO:0002579
Set type: biological process
Association: gene-biological process associations from curated gene annotations
Measurement: association by literature curation

Genes (11):
ABCB5, CCL19, CCL21, CCR7, CD74, NOD1, NOD2, PYCARD, SLC11A1, TAP2, TREM2
